# Endothelial Cell Development (GO:0001885)

Organism: Homo sapiens
Source: Enrichr library GO Biological Process 2026
Set type: genes annotated to a Gene Ontology biological process
Resource: http://www.geneontology.org/

Genes (26):
AMOTL2, CDH5, COL18A1, DSP, EZR, F2RL1, GSTM3, ICAM1, MAGI1, MARVELD2, MET, MSN, MYADM, PDE2A, PDE4D, PECAM1, PPP1R16B, RAP1A, RAP1B, RAPGEF1, RAPGEF2, RAPGEF3, RDX, ROBO4, SOX18,
STC1
